microfilament motor activity
Caenorhabditis elegans, Gene Ontology annotations

A motor activity that generates movement along a microfilament, driven by ATP hydrolysis.

Identifier: GO:0000146
Synonyms: actin filament motor activity; actin-activated ATPase activity; actin-dependent ATPase activity; actin-filament motor activity
Parent terms: is a cytoskeletal motor activity; is a polypeptide conformation or assembly isomerase activity; is a ATP-dependent activity
Child terms with annotated genes: plus-end directed microfilament motor activity (1)
Aspect: molecular function
Evidence codes: IBA biological aspect of ancestor; IDA direct assay; IEA electronic annotation; ISS sequence or structural similarity

Genes annotated directly (5):
- hum-7 (Unconventional myosin-IXa-like): enables, IEA; IBA
- myo-2 (Myosin-2): enables, ISS; IBA
- myo-5 (MYOsin heavy chain structural genes): enables, IBA; IEA
- nmy-2 (Myosin-11): enables, IBA; ISS PMID:8684486
- unc-54 (Myosin-4): enables, IDA PMID:140764; IBA; IEA

Genes annotated directly: enables, IBA (15):
C18C4.7, hcp-2, hum-1, hum-10, hum-2, hum-4, hum-5, hum-6, hum-8, myo-1, myo-3, myo-6, nmy-1, nmy-3, spe-15
